Relations of Homo sapiens SP2 in MSigDB transcription factor motif sets, through Pathway Commons

SP2 has its expression controlled by E2F1; ESRRA; ETS2; PAX4; PCBP1.